Pathway: lanosterol biosynthesis
Species: Homo sapiens
Database: Biocyc, Enrichment Map gene sets
Identifier: PWY-6132

Genes (1):
LSS
